Organism: Homo sapiens
Source: CellMarker 2.0
Tissue: Bladder
Condition: Bladder Cancer

Marker genes (2):
- CD247 (CD247 molecule): experiment (PMID 34385456)
- PTPRC (protein tyrosine phosphatase receptor type C): experiment (PMID 34385456)

Cell type: Lymphoid cell, Bladder, Bladder Cancer
Cell Ontology: CL:0001065
Papers: An N-Cadherin 2 expressing epithelial cell subpopulation predicts response to surgery, chemotherapy and immunotherapy in bladder cancer. Nature communications 2021 (PMID 34385456)
